# mmu00604 Glycosphingolipid biosynthesis ganglio series

Organism: Mus musculus
Source: miEAA, miRWalk Pathways mature

microRNAs (4):
mmu-miR-223-3p, mmu-miR-17-5p, mmu-miR-26a-5p, mmu-miR-9-5p
